Disease: autosomal recessive nonsyndromic deafness 61
Species: Rattus norvegicus
Database: Rat Genome Database disease ontology annotations
Description: An autosomal recessive nonsyndromic deafness that is characterized by early childhood-onset moderate to severe sensorineural hearing loss and has material basis in mutation in the SLC26A5 gene on chromosome 7q22.
Identifier: DOID:0110513
Synonyms: autosomal recessive deafness 61; AUTOSOMAL RECESSIVE NONSYNDROMIC HEARING LOSS 61; DFNB61
Parent terms: is a autosomal recessive nonsyndromic deafness
Evidence codes: ISO sequence orthology

Genes annotated directly (1):
- Slc26a5 (solute carrier family 26 member 5): ISO from OMIM; ISO from ClinVar PMID:12239568
